Organism: Homo sapiens
Source: Enrichr library GTEx Tissues V8 2023
Set type: genes expressed above or below average in a tissue or tissue sample
Resource: https://gtexportal.org/home/

Up-regulated or higher (100):
- PPP1R16B (protein phosphatase 1 regulatory subunit 16B)
- GPR26 (G protein-coupled receptor 26)
- STX1A (syntaxin 1A)
- PPP4R4 (protein phosphatase 4 regulatory subunit 4)
- HTR3B (5-hydroxytryptamine receptor 3B)
- RPH3A (rabphilin 3A)
- KCNH5 (potassium voltage-gated channel subfamily H member 5)
- DGKZ (diacylglycerol kinase zeta)
- R3HDM1 (R3H domain containing 1)
- ADGRB2 (adhesion G protein-coupled receptor B2)
- CCK (cholecystokinin)
- LINGO1 (leucine rich repeat and Ig domain containing 1)
- LRRTM4 (leucine rich repeat transmembrane neuronal 4)
- SOHLH1 (spermatogenesis and oogenesis specific basic helix-loop-helix 1)
- KIF3C (kinesin family member 3C)
- CACNG3 (calcium voltage-gated channel auxiliary subunit gamma 3)
- SLC17A7 (solute carrier family 17 member 7)
- CAMK2N1 (calcium/calmodulin dependent protein kinase II inhibitor 1)
- PACSIN1 (protein kinase C and casein kinase substrate in neurons 1)
- MAP2 (microtubule associated protein 2)
- CHRNB2 (cholinergic receptor nicotinic beta 2 subunit)
- CABP1 (calcium binding protein 1)
- BRINP2 (BMP/retinoic acid inducible neural specific 2)
- LCN15 (lipocalin 15)
- CNTNAP5 (contactin associated protein family member 5)
- C2CD4C (C2 calcium dependent domain containing 4C)
- KCNIP3 (potassium voltage-gated channel interacting protein 3)
- KCNV1 (potassium voltage-gated channel modifier subfamily V member 1)
- RAB6B (RAB6B, member RAS oncogene family)
- HS6ST3 (heparan sulfate 6-O-sulfotransferase 3)
- NPTXR (neuronal pentraxin receptor)
- WSB2 (WD repeat and SOCS box containing 2)
- KCNC2 (potassium voltage-gated channel subfamily C member 2)
- DAGLA (diacylglycerol lipase alpha)
- KIF5C (kinesin family member 5C)
- OLFM1 (olfactomedin 1)
- DLG2 (discs large MAGUK scaffold protein 2)
- TESPA1 (thymocyte expressed, positive selection associated 1)
- NCALD (neurocalcin delta)
- SHC3 (SHC adaptor protein 3)
- IQSEC1 (IQ motif and Sec7 domain ArfGEF 1)
- TMEM132D (transmembrane protein 132D)
- GRIN2A (glutamate ionotropic receptor NMDA type subunit 2A)
- ATRNL1 (attractin like 1)
- KCNQ3 (potassium voltage-gated channel subfamily Q member 3)
- MPPED1 (metallophosphoesterase domain containing 1)
- OR14I1 (olfactory receptor family 14 subfamily I member 1)
- OPRD1 (opioid receptor delta 1)
- GABBR2 (gamma-aminobutyric acid type B receptor subunit 2)
- RASGRF2 (Ras protein specific guanine nucleotide releasing factor 2)
- KCTD16 (potassium channel tetramerization domain containing 16)
- GALNT8 (polypeptide N-acetylgalactosaminyltransferase 8)
- HTR2A (5-hydroxytryptamine receptor 2A)
- KCNH3 (potassium voltage-gated channel subfamily H member 3)
- RIMKLA (ribosomal modification protein rimK like family member A)
- AGBL4 (AGBL carboxypeptidase 4)
- MCHR2 (melanin concentrating hormone receptor 2)
- COL20A1 (collagen type XX alpha 1 chain)
- MGAT5B (alpha-1,6-mannosylglycoprotein 6-beta-N-acetylglucosaminyltransferase B)
- KCNS1 (potassium voltage-gated channel modifier subfamily S member 1)
- NLK (nemo like kinase)
- HPCAL4 (hippocalcin like 4)
- ATCAY (ATCAY kinesin light chain interacting caytaxin)
- B3GAT1 (beta-1,3-glucuronyltransferase 1)
- LYNX1 (Ly6/neurotoxin 1)
- CAMK2A (calcium/calmodulin dependent protein kinase II alpha)
- KIF21B (kinesin family member 21B)
- SVOP (SV2 related protein)
- ENC1 (ectodermal-neural cortex 1)
- PHF24 (PHD finger protein 24)
- RGS4 (regulator of G protein signaling 4)
- FBXO41 (F-box protein 41)
- KIAA1549L (KIAA1549 like)
- FAM163B (family with sequence similarity 163 member B)
- ADCY1 (adenylate cyclase 1)
- APC (APC regulator of Wnt signaling pathway)
- RAPGEF4 (Rap guanine nucleotide exchange factor 4)
- CREG2 (cellular repressor of E1A stimulated genes 2)
- C11orf87 (chromosome 11 open reading frame 87)
- TPPP (tubulin polymerization promoting protein)
- RAB11FIP4 (RAB11 family interacting protein 4)
- FREM3 (FRAS1 related extracellular matrix 3)
- TSPOAP1 (TSPO associated protein 1)
- NRSN1 (neurensin 1)
- STUM (stum, mechanosensory transduction mediator homolog)
- CBLN2 (cerebellin 2 precursor)
- RIMS3 (regulating synaptic membrane exocytosis 3)
- SPRN (shadow of prion protein)
- HECW1 (HECT, C2 and WW domain containing E3 ubiquitin protein ligase 1)
- DOK6 (docking protein 6)
- DBNDD1 (dysbindin domain containing 1)
- BRSK1 (BR serine/threonine kinase 1)
- COL26A1 (collagen type XXVI alpha 1 chain)
- CUX2 (cut like homeobox 2)
- FRMPD4 (FERM and PDZ domain containing 4)
- SLITRK1 (SLIT and NTRK like family member 1)
- RIMS4 (regulating synaptic membrane exocytosis 4)
- BEAN1 (brain expressed associated with NEDD4 1)
- PPP2R2C (protein phosphatase 2 regulatory subunit Bgamma)
- QTMAN (queuosine-tRNA mannosyltransferase)

Set: Brain - Cortex Female 20-29
